# MP_INCREASED_IGE_LEVEL

Organism: Mus musculus
Source: MSigDB 2026.2.Mm, Mammalian Phenotype Ontology

greater than normal immunoglobulin class E level

Members (82):
Abcb1a, Asf1b, Bcl10, Bhlhe40, Blk, Btk, Cabin1, Card11, Ccr4, Ccr7, Col17a1, Ctse, Cxcr2, Dck, Dock2, Dsg3, Dsg4, Efhd2, Enpp3, Fasl, Fcer1g, Fcer2a, Flg, Foxp3, Ifit2,
Ifitm1, Ifng, Ighg1, Ikzf3, Il10, Il13ra2, Il2, Il21, Il21r, Il25, Il2rb, Il31ra, Il4ra, Il6st, Itgb2, Itk, Jak3, Kprp, Lat, Lax1, Lcp2, Lepr, Lpar2, Lyn, Mmp9,
Myd88, Nfatc2, Nfkb1, Nfkbia, Nfkbiz, Nipal3, Nlrp1a, Nudcd3, Pigr, Pik3cd, Pld4, Ppia, Pstpip2, Ptpn22, Rabgef1, Rasgrp1, Relb, Retnla, Rora, Runx3, Sema4b, Stat6, Stk4, Tg, Tmem219,
Tmem79, Tnfrsf21, Tnip1, Traf3ip2, Was, Wipf1, Zap70

Exact source: MP:0002497
